negative regulation of lipoprotein lipid oxidation
Sus scrofa, Gene Ontology annotations

Any process that decreases the rate, frequency or extent of lipoprotein lipid oxidation. Lipoprotein lipid oxidation is the modification of a lipoprotein by oxidation of the lipid group.

Identifier: GO:0060588
Parent terms: is a negative regulation of lipoprotein oxidation; is a negative regulation of lipid metabolic process; is a regulation of lipoprotein lipid oxidation
Regulates: negatively regulates lipoprotein lipid oxidation
Aspect: biological process
Evidence codes: ISS sequence or structural similarity

Genes annotated directly (1):
- APOD (apolipoprotein D): involved in, ISS
